hsa-miR-4640-5p
Homo sapiens, DIANA-TarBase v9

Targets supported by HITS-CLIP (7):
MICAL3 ATP1A1 ROBO1 DYNC1I2 EP300 PPP1CC CREBBP
